Gene set: GOBP_NEGATIVE_REGULATION_OF_ERBB_SIGNALING_PATHWAY
Species: Mus musculus
Database: MSigDB 2026.2.Mm, GO biological process
Description: negative regulation of ERBB signaling pathway
Exact source: GO:1901185

Members (36):
- Cbl (Cbl proto-oncogene)
- Sh3gl2 (SH3-domain GRB2-like 2)
- Vps25 (vacuolar protein sorting 25)
- Cadm1 (cell adhesion molecule 1)
- Lgmn (legumain)
- Itga1 (integrin alpha 1)
- Acp4 (acid phosphatase 4)
- Rnf126 (ring finger protein 126)
- Rab7 (RAB7, member RAS oncogene family)
- Spry2 (sprouty RTK signaling antagonist 2)
- Psen2 (presenilin 2)
- Tsg101 (tumor susceptibility gene 101)
- Zfyve28 (zinc finger, FYVE domain containing 28)
- Cblc (Cbl proto-oncogene c)
- Errfi1 (ERBB receptor feedback inhibitor 1)
- Nppa (natriuretic peptide type A)
- Psen1 (presenilin 1)
- Nup62 (nucleoporin 62)
- Gprc5a (G protein-coupled receptor, family C, group 5, member A)
- Socs4 (suppressor of cytokine signaling 4)
- Ptpn2 (protein tyrosine phosphatase, non-receptor type 2)
- Rnf115 (ring finger protein 115)
- Egfr (epidermal growth factor receptor)
- Chmp6 (charged multivesicular body protein 6)
- Snx5 (sorting nexin 5)
- Spry4 (sprouty RTK signaling antagonist 4)
- Tfap2a (transcription factor AP-2, alpha)
- Cblb (Cbl proto-oncogene b)
- Dusp3 (dual specificity phosphatase 3 (vaccinia virus phosphatase VH1-related))
- Ptprj (protein tyrosine phosphatase receptor type J)
- Zgpat (zinc finger, CCCH-type with G patch domain)
- Mvp (major vault protein)
- Spry1 (sprouty RTK signaling antagonist 1)
- Ptprf (protein tyrosine phosphatase receptor type F)
- Socs5 (suppressor of cytokine signaling 5)
- Dab2ip (disabled 2 interacting protein)
